microRNA set: histone H4 deacetylation (GO:0070933)
Species: Gallus gallus
Database: miEAA, GO Annotations indirect mature

microRNAs (1):
gga-miR-365-3p
